annular furrow extracellular matrix
Caenorhabditis elegans, Gene Ontology annotations

The extracellular matrix part that is a regularly spaced indentation in the outer cortical layer of the cuticle. The pattern of annular furrows corresponds to sites of invaginations in hypodermal cell membranes that, in turn, correspond to submembranous regions where actin microfilament bundles assemble early in lethargus, the first phase of the molting cycle in which activity and feeding decline.

Identifier: GO:0060108
Parent terms: is a cellular anatomical structure; part of cortical layer of collagen and cuticulin-based cuticle extracellular matrix
Aspect: cellular component
Evidence codes: IDA direct assay

Genes annotated directly (1):
- dpy-7 (Cuticle collagen dpy-7): located in, IDA PMID:12424233; IDA PMID:12619137; IDA PMID:12686594; IDA PMID:17586485
